ZNF646 (zinc finger protein 646)
Homo sapiens, ChEA3 tissue library, osteoblast

Content: genes co-expressed with the factor in samples of this tissue

Co-expressed genes (300):
SMCR8, CTDP1, GTF3C1, SBF1, INTS1, GCN1, ZNF746, RPTOR, UBE2O, PHRF1, PCNX3, ZNF687, SCAP, HMGXB3, ZBTB17, FBXO31, KRABD3, HPS6, RNF123, AP5B1, WDR24, FAM53B, SART3, WDR81, VPS18,
PLEKHM2, SMG6, FKBP15, TRIM11, DGCR2, UPF1, EXOC7, ARHGEF18, RETREG2, BRPF1, BSDC1, ASB13, PAOX, SLC39A14, LRRC14, TCF20, DNAJC5, CHD8, PNPLA6, GAK, POLG, AMBRA1, CLIP2, ZBED1, TAOK2,
IRS1, CC2D1B, THRAP3, DNAJC14, ABL1, LZTS2, CUL7, KPNA6, SLC35F6, HTT, RAB11FIP5, XYLT2, ABR, ARMC5, ATP13A1, PIAS4, DEPDC5, KDM2B, KLHL21, ZZEF1, MORN1, TECPR1, ZNF282, RBM15B, PDXK,
HGS, CABIN1, BRF1, YEATS2, DHX34, HPS4, AMPD2, ZNF609, BRD1, NAGPA, TMEM250, RBM19, DIDO1, NUDCD3, LETM1, INTS5, URGCP, SLC26A1, ELL, EVC2, GRAMD4, TOM1, TRIO, TPST1, TBC1D9B,
CLUHP3, ZNF324B, UAP1L1, AP3D1, MMP15, CACTIN, ZNF324, HERC2, TSNARE1, QRICH1, ZFP41, PI4KA, IGHMBP2, ZNF668, ATG2A, ZNF335, FLII, TXLNA, FAAP100, DGAT1, ZNF710, CHD4, ZSCAN25, MIGA2, ZFYVE26,
ZSWIM8, RREB1, OSBPL5, ARHGEF11, ZFYVE1, SRC, ZNF317, TBC1D14, USP22, ZBTB39, PPP1R37, MAU2, ANKRD27, TRIB1, MTMR4, ZFP64, BRD2, CPLANE2, SLC4A2, NPC1, FBXO21, PPP1R26, HUWE1, TRIM35, ZFYVE27,
ZNF500, MTOR, REPIN1, KDM5C, INSYN2A, LRRC8E, ARHGEF10L, USP31, DUSP10, FAM193A, UBR4, AC090094.1, SRCAP, ZNF629, ABCF3, SLC66A2, DENND4B, MAP3K10, UBN1, LMTK2, OGFOD2, CNOT1, POR, PIEZO1, BLTP2,
CLEC16A, MYO9B, SURF4, BAP1, SLC2A3, ALG12, MTMR3, RNF31, CSNK1E, FOXO3B, POLM, FBXL14, HIRA, RNF40, DENND5A, CTBP1, ZNF142, COLGALT1, EP300, MEIS3P1, TBC1D2, PPM1F, KANSL1, ZNF736, H6PD,
CDK12, ANKS1A, PPP6R2, CTTN, ZBTB7B, DGKQ, MAP3K4, PHAF1, RAPGEF1, AP2A1, HCFC1, EFL1, MIEF1, GOLGA3, ZBTB43, KDM2A, GNA11, BANP, RNF213, ALKBH4, TMEM63B, MIEF2, ABCA1, AMFR, AC004980.7,
ZNFX1, RIOX1, IGSF8, SNAPC4, TRRAP, USP19, TAS1R3, DHX37, NINL, HECTD3, SOCS3, TSC1, WDR55, TMEM94, KDM4B, TTC7A, RP11-288H12.3, STRIP1, PLEKHM1, EARS2, HK2, PWWP2B, ADAR, SBNO2, FLCN,
KMT2D, MROH1, MMP14, TRIM32, SPRN, PLCG1, ZBTB40, NTNG2, DOLK, PTPRS, EXTL3, SLC10A3, PPP1R9B, ARAP1, PDE7A, HIP1R, SLC35B2, SV2A, STARD13, COPG1, RELL1, XKR8, TGIF1, HOXA6, JRK,
RPL7P11, TMEM115, CUL9, HPS3, ACLY, SH3BP4, TBC1D16, FGFR1, MYBBP1A, TIGD2, GS1-124K5.12, NDN, CEP170B, PPP6R1, LLGL1, ZNF777, SEMA4C, PLXNB2, DGCR8, EDC4, ARSD, GARNL3, RP11-449H3.3, ANKMY1, SLC6A6
